# comet stage spermatid

Organism: Drosophila melanogaster
Source: Alliance of Genome Resources curated wild-type expression

An early elongation-stage spermatid of length 35-120 micrometers resembling a comet, with a bipartite parallel mitochondrial derivative that developed from the Nebenkern, with its diameter decreasing from 5 to 1 micrometers. The cytoplasmic inclusions in the mitochondrial derivative gradually disappear. The nucleus is round and clear.

Genes expressed here (1):
- eIF4E1 (eukaryotic translation initiation factor 4E1): (spermatogenesis, immunohistochemistry) PMID:25849588; (adult stage, immunohistochemistry) PMID:25849588

Identifier: FBbt:00057174
Parent terms: is a early elongation stage spermatid
